# pyrimidine nucleoside transport

Organism: Homo sapiens
Source: Gene Ontology annotations
Aspect: biological process
Evidence codes: IBA biological aspect of ancestor

The directed movement of a pyrimidine nucleoside, a pyrimidine base covalently bonded to a ribose or deoxyribose sugar, into, out of or within a cell, or between cells, by means of some agent such as a transporter or pore.

Genes annotated directly (1):
- SLC28A3 (solute carrier family 28 member 3): involved in, IBA

Further genes annotated to more specific terms (5):
SLC28A1, SLC28A2, SLC29A1, SLC29A2, SLC29A3

Identifier: GO:0015864
Parent terms: is a nucleoside transport
Child terms with annotated genes: cytidine transport (4); uridine transmembrane transport (6)
